PMC3102668-pone.0019774.s021.xls-LT8 Vs LT7-up Regulation-Human Gene
Homo sapiens, Enrichr library Rummagene signatures

Study: PMC3102668
Set type: gene sets mined from supplementary tables of open-access papers
Resource: https://rummagene.com/

Labelled up (48):
ADAM10 ADSL ADSS1 AMPD1 APP ARG2 ATF4 ATP1A2 CA3 CACNA2D1 CALM1 CAMK2D CAV1 CCNG1 CD47 CFL2 CKM DLD EGF FASN GLO1 GOT2 GPD1 GPI IDE
KEAP1 MYL11 OXCT1 PDE4A PFKM PGAM2 PGK1 PKM PPA1 PPM1A PPP1R3C PPP3CA PSMA6 RAMP1 RDX RPS20 RXRG SGPP1 SMAD4 SPRY2 SREBF1 VEGFD WWP1
